positive regulation of ubiquitin-dependent protein catabolic process (GO:2000060)
Rattus norvegicus, miEAA, GO Annotations indirect mature

microRNAs (10):
rno-miR-132-3p, rno-miR-144-3p, rno-miR-21-3p, rno-miR-21-5p, rno-miR-212-3p, rno-miR-216a-5p, rno-miR-26a-5p, rno-miR-26b-5p, rno-miR-351-5p, rno-miR-503-5p
